L-tyrosine biosynthetic process
Saccharomyces cerevisiae S288C, Gene Ontology annotations

The chemical reactions and pathways resulting in the formation of tyrosine, an aromatic amino acid, 2-amino-3-(4-hydroxyphenyl)propanoic acid.

Identifier: GO:0006571
Synonyms: tyrosine anabolism; tyrosine biosynthesis; tyrosine formation; tyrosine synthesis
Parent terms: is a aromatic amino acid biosynthetic process; is a erythrose 4-phosphate/phosphoenolpyruvate family amino acid biosynthetic process
Aspect: biological process
Evidence codes: IBA biological aspect of ancestor; IDA direct assay; IEA electronic annotation; IGI genetic interaction; IMP mutant phenotype; RCA reviewed computational analysis

Genes annotated directly (4):
- TYR1 (prephenate dehydrogenase (NADP(+))): involved in, IDA PMID:30771296; IEA; IBA; RCA
- ARO7 (chorismate mutase ARO7): involved in, IMP PMID:3027508; IEA; RCA
- ARO9 (aromatic-amino-acid:2-oxoglutarate transaminase): involved in, IGI with ARO8 PMID:9491082; RCA
- ARO8 (bifunctional 2-aminoadipate transaminase/aromatic-amino-acid:2-oxoglutarate transaminase): involved in, IGI with ARO9 PMID:9491082; IEA; RCA
